# autosomal dominant nonsyndromic deafness 65

Organism: Caenorhabditis elegans
Source: Alliance of Genome Resources disease annotations
Evidence codes: IEA electronic annotation

An autosomal dominant nonsyndromic deafness that has material basis in mutation in the TBC1D24 gene on chromosome 16p13.

Associated genes (1):
- tbc-7 (Rab-GAP TBC domain-containing protein;TLDc domain-containing protein): implicated via orthology, IEA based on TBC1D24 (Hsa), Tbc1d24 (Mmu)

Identifier: DOID:0110586
Synonyms: AUTOSOMAL DOMINANT NONSYNDROMIC HEARING LOSS 65
Parent terms: is a autosomal dominant nonsyndromic deafness; is a Deafness
